microRNA set: chrX 145992750 146027872
Species: Homo sapiens
Database: miEAA, miRBase Cluster precursor

microRNAs (7):
- hsa-mir-892c
- hsa-mir-890
- hsa-mir-892b
- hsa-mir-891a
- hsa-mir-891b
- hsa-mir-892a
- hsa-mir-888
